Z1.pppa
Caenorhabditis elegans, WormBase anatomy annotations

post-embryonic cell of pedigree Z1.pppa

Identifier: WBbt:0007668
Parent terms: is a post-embryonic cell

Genes expressed here (1):
- lin-12 (lin-12/Notch intracellular domain): uncertain, WBPaper00002277
